Renal HEK-293 BTO:0000007 HEK293 R1
Homo sapiens, Enrichr library ProteomicsDB 2020

Set type: proteins with high abundance in a cell line or tissue by mass spectrometry
Resource: https://www.proteomicsdb.org/

Genes (443):
ACAD11, ACAT2, ACBD7, ACOT2, ACP1, ACTL6A, ACTR6, ADAT1, ADAT2, ADI1, AEBP2, AGAP1, AGPAT4, AHDC1, AHSA1, AIG1, AKTIP, ALDH1A2, ALG8, ALG9, ALKBH1, ALYREF, ANAPC13, ANK2, ANKRD46,
AP3M2, APBB1, APEX1, ARHGAP39, ARNT, AS3MT, ASB3, ASRGL1, ATG2A, ATP6V1F, ATPAF1, B3GALT6, BARD1, BCL9, BCOR, BIRC5, BLTP3A, BOLA2B, BRD2, BRMS1L, BUB3, C15orf40, C1orf50, C1orf52, C9orf40,
CA2, CA8, CAND2, CASZ1, CBFA2T2, CBX6, CCNL1, CCT2, CCT3, CCT5, CCT6A, CCT8, CDC42EP1, CDK16, CDK4, CDK8, CDKN2C, CELSR1, CEP290, CEP78, CGGBP1, CHAF1A, CHN1, CKB, CKS2,
CLGN, CNIH4, COA5, COX16, COX6A1, CPVL, CRCP, CTH, CTNNAL1, CTPS1, DAZAP1, DCP1A, DCTPP1, DDX17, DDX39B, DESI1, DHX35, DHX40, DHX9, DNAJC25, DNAJC5, DNAJC6, DOCK4, DROSHA, DUS3L,
DYNC2H1, DYNC2LI1, EAPP, EDC4, EFTUD2, EIF1AX, EIF2AK1, EIF2B3, EIF3D, EIF3I, EIF4A3, ELOC, ELOF1, ELP1, EMB, EMC9, EML1, EPB41L3, EPC1, ERAL1, ERGIC2, ESCO2, FAAP100, FAIM, FAM50A,
FAM8A1, FANCA, FARP2, FBXL12, FBXO11, FBXO9, FBXW11, FCER1G, FHL1, FKBPL, GAB1, GABARAP, GABARAPL1, GART, GCFC2, GDI1, GDPGP1, GEMIN7, GINS4, GNA11, GNPDA1, GPATCH1, GPN3, GPSM1, GRWD1,
GTF2IRD1, GTF3C5, GTPBP8, HACD3, HAUS2, HCFC2, HDAC2, HDAC3, HDAC8, HDDC2, HECA, HMBOX1, HMGXB4, HNRNPH1, HNRNPH2, HNRNPL, HNRNPLL, HNRNPR, HNRNPU, IBA57, IFRD1, IFT172, IFT27, IFT46, IFT81,
ILF3, INA, INCENP, INO80B, IPO13, IRAK1, ISYNA1, ITFG2, ITGB8, JUN, KAT14, KATNA1, KATNB1, KCTD15, KCTD3, KDM6A, KHDRBS1, KHDRBS3, KHSRP, KIFBP, KLC2, KLC3, KRTCAP2, LATS1, LIN9,
LMTK2, LSM4, LSM5, LYSMD1, LYST, MACROH2A2, MANSC1, MANSC4, MAP3K2, MAP4K5, MAP7D2, MAPK1IP1L, MATR3, MAZ, MBD3, MBTD1, MCM4, MCM8, MED16, MED19, MED21, METTL1, MKLN1, MLLT11, MMS22L,
MPDZ, MRPL16, MRPL42, MRPS17, MRPS18B, MRTO4, MSI1, MTMR2, MTX3, MYBL2, MZT1, NAA10, NAA38, NAA40, NCOA2, NDEL1, NDUFA11, NDUFA13, NDUFA5, NDUFAB1, NDUFB9, NDUFC2, NDUFS6, NEFL, NEFM,
NIPA2, NISCH, NKAP, NONO, NPM3, NSUN6, OCRL, OSBPL6, OSGEP, OTUD5, PABIR2, PARP1, PAXIP1, PCGF5, PCMT1, PDCD5, PDCD7, PDRG1, PHAF1, PHAX, PHC2, PHC3, PHF12, PHF21A, PHF6,
PHGDH, PIAS1, PIN1, PIN4, PKN2, PLXNA2, PODXL2, POLA2, POLE2, POLI, POLR1C, POLR3H, POU2F1, PPIL4, PPP2R1A, PPP2R2A, PRDM10, PRDX4, PREPL, PRKD1, PRMT1, PRMT5, PRPF18, PRPF19, PRPF38A,
PSMA5, PSMB5, PSMC3, PSMC6, PSMD14, PSMD4, PTPRS, PTRHD1, PTS, RAD54L2, RANBP9, RANGAP1, RAVER1, RBBP7, RBM14, RBM4B, RBM8A, RBMS1, REEP4, REST, RGL2, RIC8B, RING1, RLIG1, RNF126,
RNF220, RPA3, RPAP2, RPL15, RPL19, RPL26L1, RPL27, RPL3, RPL30, RPL32, RPL5, RPL6, RPP14, RPP21, RPS11, RPS2, RPS5, RPS6KA5, RPS8, RTCB, RUSC1, RUVBL1, RUVBL2, SAAL1, SAE1,
SARM1, SAV1, SCML2, SDHD, SEC23A, SEC61B, SECISBP2, SENP6, SEPTIN3, SESN2, SF3A3, SGTA, SGTB, SIRT6, SKIC8, SLC30A7, SLC35F3, SLC38A9, SLFN11, SMAD5, SMG5, SNAP47, SNAPC4, SNRNP70, SPC24,
SREBF2, SRSF1, SSB, STARD13, STEAP2, STEAP3, STRAP, STUB1, SUFU, SUPT7L, SYAP1, TADA1, TADA2B, TAF2, TARBP1, TARBP2, TBCE, TBCEL, TBX3, TCEAL1, TCP1, TMEM161B, TMEM38B, TMEM50A, TMPO,
TNRC18, TNRC6C, TP53, TPCN1, TRERF1, TRMT13, TSEN15, TSEN54, TSPAN13, TSR2, TTC21B, TTC28, TTC7B, TUT4, TYW5, UBA2, UBE2J2, UBE2L3, ULK3, UNK, USP1, USP40, VHL, VPS26A, WASF1,
WDR12, WDR41, WDR73, WDR77, WDSUB1, XPA, ZBTB10, ZBTB2, ZHX1, ZMYM4, ZNF326, ZNF428, ZNF503, ZNF579, ZNF644, ZNF768, ZNF770, ZNHIT6
